Organism: Mus musculus
Source: Gene Ontology annotations
Aspect: molecular function
Evidence codes: IEA electronic annotation; ISO sequence orthology

Genes annotated directly (1):
- Slc50a1 (solute carrier family 50 (sugar transporter), member 1): enables, IEA; ISO

Further genes annotated to more specific terms (2):
Slc5a1, Slc5a2

GO term: glucoside transmembrane transporter activity
Enables the transfer of glucosides from one side of a membrane to the other. Glucosides are glycosides in which the sugar group is a glucose residue.
Identifier: GO:0042947
Parent terms: is a carbohydrate derivative transmembrane transporter activity
Child terms with annotated genes: alpha-glucoside transmembrane transporter activity (2)
